BCPAP
Homo sapiens, Harmonizome dataset CCLE Cell Line Gene Mutation Profiles

Human papillary thyroid carcinoma derived cell line. (BRENDA Tissue and Enzyme Source Ontology, BTO_0004736)

Set type: cell line
Association: gene-cell line associations by mutation of gene in cell line
Measurement: gene mutation by hybrid capture sequencing

Genes (80):
AAK1, ADAM17, ADAM28, AKAP12, ALPK2, APC, ARHGEF10, ASPH, AURKC, BICRA, BIRC3, BRAF, BTK, CARD10, CHD1, CLTCL1, COQ8B, CPAMD8, CREB3L2, CSF3R, CTNNB1, DUSP6, EDN1, EIF2AK1, EIF4G1,
EPHA3, EPHA6, EPHB6, FGFR3, FH, FLI1, FMN2, GLYAT, GRIA3, GUCY2C, IKBKB, ILK, ITGA7, ITPR2, JAK3, LRP1, MAF, MAML3, MAP3K14, MAPKAPK3, MAPKBP1, MAST3, MGA, MLLT3, MN1,
MSH3, MYLK, NCAM1, NEK11, NEK3, NOTCH4, NPR1, NR1H2, NR3C1, NR4A3, PAX3, PDE4DIP, PIK3C2G, PRKDC, PXN, RAP1GDS1, REL, ROBO1, RPS6KL1, SCARA5, SEPTIN9, SMAD3, SPTAN1, STK31, SUFU,
TMEM200A, TP53, TRPS1, TTN, VEGFC
